insensitivity to growth hormone
Mus musculus, Mouse Genome Informatics, Mammalian Phenotype annotations of single-gene genotypes

no growth response to exogenous growth hormone

Identifier: MP:0003429
Parent terms: is a abnormal response/metabolism to endogenous compounds

Genes whose perturbation gives this phenotype (2):
- Hdac2 (histone deacetylase 2): Hdac2<Gt(W035F03)Joe>/Hdac2<Gt(W035F03)Joe> PMID:17909008
- Igf1 (insulin-like growth factor 1): Igf1<tm1.1Dlr>/Igf1<tm1.1Dlr> PMID:10537147
